Organism: Homo sapiens
Source: TransmiR v3, literature

Activated microRNAs (6):
- hsa-mir-23a: PMID 24824656
- hsa-mir-23b: PMID 24824656
- hsa-mir-24-1: feedback loop; PMID 24824656
- hsa-mir-24-2: feedback loop; PMID 24824656
- hsa-mir-27a: PMID 24824656
- hsa-mir-27b: PMID 24824656

Transcription factor: MEN1 (menin 1)
